# oogenesis

Organism: Canis lupus familiaris
Source: Gene Ontology annotations
Aspect: biological process
Evidence codes: IBA biological aspect of ancestor; IEA electronic annotation; ISS sequence or structural similarity

The complete process of formation and maturation of an ovum or female gamete from a primordial female germ cell. Examples of this process are found in Mus musculus and Drosophila melanogaster.

Genes annotated directly (5):
- C14orf39: involved in, IBA; IEA
- HORMAD1 (HORMA domain containing 1): involved in, IEA; ISS
- MEI4 (meiotic double-stranded break formation protein 4): involved in, IBA; IEA
- STRA8 (stimulated by retinoic acid 8): involved in, IBA; IEA
- TRIP13 (thyroid hormone receptor interactor 13): involved in, ISS; IEA

Genes annotated directly: involved in, IBA (4):
NANOS1, NANOS2, PLD6, NANOS3

Genes annotated directly: involved in, IEA (8):
- KAT8 (lysine acetyltransferase 8)
- IHO1 (interactor of HORMAD1 1)
- LSM14B (LSM family member 14B)
- RBM46 (RNA binding motif protein 46)
- MEIOSIN (meiosis initiator)
- KMT2D (lysine methyltransferase 2D)
- MARF1 (meiosis regulator and mRNA stability factor 1)
- PIWIL2 (piwi like RNA-mediated gene silencing 2)

Further genes annotated to more specific terms (21):
TDRD1, DCAF13, WDR77, EDNRA, MOS, ZAR1L, ZAR1, MEIOC, TDRD7, EDN1, WASHC5, TDRD6, NPPC, ZP3, NPR2, PABPC1L, A0A8I3SB09, RAB24, TDRKH, ZNF830, TDRD5

Identifier: GO:0048477
Synonyms: ovum development
Parent terms: is a germ cell development; is a female gamete generation
Child terms with annotated genes: oocyte differentiation (23); mammalian oogenesis stage (3); egg coat formation (1)
